Organism: Xenopus laevis
Source: Xenbase phenotype annotations

Genes whose perturbation gives this phenotype (3):
- rbm38.L (RNA binding motif protein 38 L homeolog): mRNA injection PMID:22261149
- rbm38.S (RNA binding motif protein 38 S homeolog): mRNA injection PMID:22261149
- pnhd.L (pinhead L homeolog): mRNA injection PMID:32859582

Phenotype: increased size of the ventral trunk
An increase in the size of the ventral trunk.
Identifier: XPO:0103770
Synonyms: enlarged ventral trunk
